Methylosinus trichosporium OB3b: curated Gene Ontology annotations
Source: UniProt-GOA
Evidence codes: EXP inferred from experiment; IPI physical interaction; NAS non-traceable author statement

identical protein binding (molecular function, GO:0042802)
- CQW49_12740 (Four-helix bundle copper-binding protein): enables, IPI with UniProtKB:A0A2D2D105 PMID:26308900

superoxide dismutase activity (molecular function, GO:0004784)
- mbnA (Methanobactin mb-OB3b): enables, EXP PMID:18372044

periplasmic space (cellular component, GO:0042597)
- CQW49_21205 (Cytochrome c-554): located in, NAS PMID:21789203
